# medulloblastoma

Organism: Homo sapiens
Source: Harmonizome dataset HPO Gene-Disease Associations
Set type: phenotype
Association: gene-phenotype associations by mapping disease genes to disease phenotypes
Measurement: association by data aggregation

A malignant neoplasm that may be classified either as a glioma or as a primitive neuroectodermal tumor of childhood (see NEUROECTODERMAL TUMOR, PRIMITIVE). The tumor occurs most frequently in the first decade of life with the most typical location being the cerebellar vermis. Histologic features include a high degree of cellularity, frequent mitotic figures, and a tendency for the cells to organize into sheets or form rosettes. Medulloblastoma have a high propensity to spread throughout the craniospinal intradural axis. (From DeVita et al., Cancer: Principles and Practice of Oncology, 5th ed, pp2060-1). A malignant, invasive embryonal neoplasm arising from the cerebellum. It occurs predominantly in children and has the tendency to metastasize via the cerebrospinal fluid pathways. Signs and symptoms include truncal ataxia, disturbed gait, lethargy, headache, and vomiting. There are four histologic variants: classic medulloblastoma, desmoplastic medulloblastoma, large cell medulloblastoma, and medulloblastoma with extensive nodularity and advanced neuronal differentiation. (from NCI Thesuarus) (Experimental Factor Ontology, EFO_0002939)

Genes (12):
APC, DICER1, MLH1, MSH2, MSH6, NBN, PALB2, PMS2, PTCH1, PTCH2, SMARCB1, SUFU

Link: http://compbio.charite.de/hpoweb/showterm?id=HP:0002885
